Organism: Rattus norvegicus
Source: Gene Ontology annotations
Aspect: cellular component
Evidence codes: ISO sequence orthology

Genes annotated directly (1):
- Defb22 (defensin beta 22): located in, ISO

Further genes annotated to more specific terms (5):
Ccin Cylc1 Cylc2 Pkhd1l1 Spag6

GO term: glycocalyx
A carbohydrate rich layer at the outermost periphery of a cell.
Identifier: GO:0030112
Parent terms: is a external encapsulating structure
Child terms with annotated genes: stereocilium coat (1); sperm glycocalyx (4)
